Organism: Caenorhabditis elegans
Source: WormEnrichr library GO Molecular Function AutoRIF Predicted zscore
Set type: genes predicted for the term from their co-expression with genes already linked to it

Genes (200):
act-2 air-1 aph-1 arle-14 asd-1 atg-18 B0205.1 B0432.10 bath-41 bath-42 blos-1 blos-8 blos-9 bra-2 bub-3 C09G4.4 C09H10.5 C24F3.2 C27D8.4 C27H6.9 C33A11.2 C48B4.9 C49C3.7 C49F5.3 C50B6.3
C50E3.5 ccz-1 cdk-1 cdk-4 cdk-7 cdl-1 cic-1 cks-1 cmt-1 cpna-3 cpsf-4 cyb-1 cyb-2.2 cyb-3 D2024.5 dnj-23 dscc-1 dvc-1 edc-3 EEED8.3 efl-1 egg-3 egrh-1 ekl-5 ensa-1
erh-2 F02E9.7 F09G2.2 F10E9.3 F11C1.7 F14H3.5 F18A1.7 F25H9.2 F26A1.1 F26F4.5 F31B9.3 F37B4.10 F41G3.6 F48A11.4 F52D10.2 F54D10.5 F56F11.4 F58A4.6 fbxa-170 fbxa-206 fbxa-215 fem-3 fsn-1 fzy-1 gfl-1
gid-1 gld-3 gln-6 gras-1 grp-1 gtf-2E2 gtf-2H2C haps-1 har-2 hel-1 hst-2 htz-1 ifet-1 ing-3 ints-9 jhdm-1 K03B4.2 K07F5.12 lag-1 lin-54 lin-65 lrr-1 M01E5.3 mbtr-1 mcm-3
mcm-4 mcm-7 mcp-1 mdf-2 mdt-20 meg-1 meg-2 mei-1 mel-26 mex-5 mex-6 mina-1 mis-12 mob-4 mrg-1 mys-1 nhr-20 nhr-256 nhr-71 nth-1 nyn-2 oma-2 orc-4 panl-3 pcn-1
picc-1 pie-1 pig-1 pigc-1 plk-1 pold-2 pos-1 pqn-51 prel-1 prom-1 psf-3 puf-6 puf-7 pup-2 R04E5.9 R05D3.8 R09F10.3 rad-51 ran-1 rcor-1 rfc-3 rgs-7 rnr-2 rpb-3 rsp-6
set-1 set-4 sgo-1 ska-1 spn-4 ssup-72 sup-17 sur-6 sut-6 swsn-6 T04A8.8 T05H4.11 T09B9.1 T12G3.6 T25B9.8 T28D9.4 taf-5 tag-115 tag-294 tba-1 tbp-1 tbx-36 tbx-9 tost-1 tsp-12
ubc-25 ubc-9 ubh-2 unc-59 use-1 vamp-7 vps-39 W04D2.4 wee-1.3 xpo-1 xrep-4 Y37E11AL.3 Y39B6A.10 Y45G5AL.1 Y4C6B.1 Y50D4C.6 Y57A10A.8 Y95D11A.3 ZC53.1 zen-4 zer-1 zipt-11 ZK1248.19 ZK973.11 ztf-8

Gene list: peptidase activator activity (GO:0016504)
